Organism: Mus musculus
Source: Mouse Genome Informatics, Mammalian Phenotype annotations of single-gene genotypes

Genes whose perturbation gives this phenotype (2):
- Lbr (lamin B receptor): Lbr<Gt(XE569)Byg>/Lbr<Gt(XE569)Byg> PMID:18621876
- Lmna (lamin A): Lmna<Dhe>/Lmna<Dhe> PMID:20376364; Lmna<Dhe>/Lmna<+> PMID:20376364

Phenotype: abnormal nuclear lamina morphology
any structural anomaly of the inner nuclear membrane surrounding the nuclear periphery, comprising a scaffold-like network of protein filaments responsible for trafficking of mRNA to the cytoplasm
Identifier: MP:0008890
Parent terms: is a abnormal cell nucleus morphology
